Organism: Homo sapiens
Source: CellMarker 2.0
Tissue: Articular Cartilage
Condition: normal

Marker genes (3):
- PTPRC (protein tyrosine phosphatase receptor type C): reported as CD45; experiment (PMID 30026257)
- CD34 (CD34 molecule): experiment (PMID 30026257)
- PROM1 (prominin 1): reported as CD133; experiment (PMID 30026257)

Cell type: Hematopoietic cell, Articular Cartilage
Cell Ontology: CL:0000988
Papers: Single-cell RNA-seq analysis reveals the progression of human osteoarthritis. Annals of the rheumatic diseases 2019 (PMID 30026257)
